SQOR (Homo sapiens): relations recorded in curated interaction databases

SQOR interacts with A4GNT (BioGRID) [PMID 33961781]; ARSL (BioGRID) [PMID 33961781]; ATF2 (IntAct/BioGRID) [PMID 22304920]; ATP5F1B (BioGRID) [PMID 31536960]; ATP6V1B2 (BioGRID) [PMID 31536960]; BCKDHA (BioGRID) [PMID 31536960]; BRD1 (BioGRID) [PMID 31753913]; BRD8 (BioGRID) [PMID 31753913]; CABP5 (BioGRID) [PMID 33961781]; CALML3 (BioGRID) [PMID 33961781]; CD81 (IntAct) [PMID 32900848]; CDK15 (IntAct/BioGRID) [PMID 28514442, 33961781]; CDPF1 (BioGRID) [PMID 33961781]; CFTR (IntAct/BioGRID) [PMID 17110338]; CIT (BioGRID) [PMID 31586073]; CLEC4E (BioGRID) [PMID 33961781]; COQ9 (BioGRID) [PMID 27499296]; COX17 (BioGRID) [PMID 31536960]; CPT2 (BioGRID) [PMID 31536960]; CTSD (BioGRID) [PMID 31536960]; CUL3 (BioGRID) [PMID 35563538]; DNAJA2 (BioGRID) [PMID 33961781]; ESR1 (IntAct/BioGRID) [PMID 31527615]; ESR2 (IntAct) [PMID 25604459]; EZH2 (BioGRID) [PMID 36517590].
SQOR interacts with FBXW7 (BioGRID) [PMID 33658012]; FFAR1 (BioGRID) [PMID 33961781]; GOT1 (BioGRID) [PMID 33961781]; H4C1 (BioGRID) [PMID 30804502]; H4C11 (BioGRID) [PMID 30804502]; H4C12 (BioGRID) [PMID 30804502]; H4C13 (BioGRID) [PMID 30804502]; H4C14 (BioGRID) [PMID 30804502]; H4C15 (BioGRID) [PMID 30804502]; H4C16 (BioGRID) [PMID 30804502]; H4C2 (BioGRID) [PMID 30804502]; H4C3 (BioGRID) [PMID 30804502]; H4C4 (BioGRID) [PMID 30804502]; H4C5 (BioGRID) [PMID 30804502]; H4C6 (BioGRID) [PMID 30804502]; H4C8 (BioGRID) [PMID 30804502]; H4C9 (BioGRID) [PMID 30804502]; HAUS2 (IntAct/BioGRID) [PMID 26496610]; HMOX2 (BioGRID) [PMID 31536960]; HNF4A (BIND) [PMID 14988562]; INS (BioGRID) [PMID 32457219]; IQCB1 (IntAct/BioGRID) [PMID 21565611]; ISG15 (BioGRID) [PMID 33024031]; ISLR (BioGRID) [PMID 33961781]; KIF20A (BioGRID) [PMID 31586073].
SQOR interacts with LONP1 (BioGRID) [PMID 31536960]; MATR3 (IntAct/BioGRID) [PMID 26496610]; MOV10 (BioGRID) [PMID 22939629]; MYC (IntAct/BioGRID) [PMID 17314511, 21150319]; MYO1C (IntAct/BioGRID) [PMID 26496610]; NAAA (BioGRID) [PMID 33961781]; NCSTN (IntAct/BioGRID) [PMID 26496610]; NHLRC2 (BioGRID) [PMID 30397336]; NONO (BioGRID) [PMID 22939629]; NOS2 (BioGRID) [PMID 23438482]; NUDCD1 (IntAct) [PMID 29021621]; NUDT19 (BioGRID) [PMID 31536960]; OR2A4 (BioGRID) [PMID 33961781]; OTULIN (BioGRID) [PMID 36398858]; P4HA1 (BioGRID) [PMID 31536960]; PDGFRA (BioGRID) [PMID 33961781]; PHGDH (BioGRID) [PMID 36147463]; PINK1 (BioGRID) [PMID 33961781]; PLEKHA4 (BioGRID) [PMID 31091453]; POR (BioGRID) [PMID 31536960]; PRKN (BioGRID) [PMID 35256949]; PTPN14 (IntAct) [PMID 22810586]; RAB32 (BioGRID) [PMID 31536960]; RAD51D (IntAct/BioGRID) [PMID 34591612]; RAF1 (BioGRID) [PMID 36244648].
SQOR interacts with RAMP3 (BioGRID) [PMID 33961781]; RIPPLY3 (BioGRID) [PMID 33961781]; RYBP (IntAct/BioGRID) [PMID 34316702]; SAMM50 (BioGRID) [PMID 22939629]; SBF2 (BioGRID) [PMID 25659891]; SINHCAF (IntAct/BioGRID) [PMID 28514442, 33961781]; SKI (BioGRID) [PMID 25670202]; SLC25A3 (BioGRID) [PMID 22939629]; SLC45A2 (IntAct/BioGRID) [PMID 28514442]; SMAD2 (IntAct/BioGRID) [PMID 18729074]; SMAD3 (IntAct/BioGRID) [PMID 18729074]; SMARCA2 (BioGRID) [PMID 31753913]; SRRT (BioGRID) [PMID 33961781]; ST6GALNAC6 (BioGRID) [PMID 33961781]; ST7 (BioGRID) [PMID 33961781]; STX17 (BioGRID) [PMID 33961781]; TAF1 (BioGRID) [PMID 31753913]; TENT5A (IntAct/BioGRID) [PMID 26496610]; TRIM37 (BioGRID) [PMID 33194618]; TRIM67 (BioGRID) [PMID 36215168]; TUBG1 (IntAct/BioGRID) [PMID 26496610]; UQCRC1 (BioGRID) [PMID 31536960]; UQCRC2 (BioGRID) [PMID 31536960]; VAPB (BioGRID) [PMID 34948065]; XRCC3 (IntAct/BioGRID) [PMID 26496610].
SQOR interacts with ZRANB1 (BioGRID) [PMID 35944360]; ZWINT (IntAct/BioGRID) [PMID 26496610].